# cell wall organization

Organism: Nakaseomyces glabratus CBS 138
Source: Gene Ontology annotations
Aspect: biological process
Evidence codes: IEA electronic annotation

A process that results in the assembly, arrangement of constituent parts, or disassembly of the cell wall, the rigid or semi-rigid envelope lying outside the cell membrane of plant, fungal and most prokaryotic cells, maintaining their shape and protecting them from osmotic lysis.

Genes annotated directly (2):
- CRH1 (transglycosylase): acts upstream of or within, IEA
- UTR2 (chitin transglycosylase UTR2): acts upstream of or within, IEA

Further genes annotated to more specific terms (21):
- ADA2 (chromatin-binding transcription regulator ADA2)
- CAGL0B02321g
- CAGL0H10120g
- CAGL0I00484g
- CAGL0I04312g
- CAGL0I06644g
- CAGL0K03003g
- CAGL0M04565g
- CHS3 (chitin synthase CHS3)
- CHS3B (CHS3B)
- CNA1
- CNB1 (calcineurin regulatory subunit B)
- ECM33 (Ecm33p)
- GAS1
- GAS2 (1,3-beta-glucanosyltransferase)
- KNH1 (Knh1p)
- KRE1 (Kre1p)
- KRE5 (Kre5p)
- KRE9 (Kre9p)
- STE20 (mitogen-activated protein kinase kinase kinase kinase STE20)
- YPS1 (pepsin-like aspartic protease)

Identifier: GO:0071555
Synonyms: cell wall organisation; cell wall organisation in other organism; cell wall organization at cellular level; cell wall organization in other organism; cellular cell wall organisation; cellular cell wall organization
Parent terms: is a external encapsulating structure organization; is a cell wall organization or biogenesis
Child terms with annotated genes: fungal-type cell wall organization (21); cell wall disassembly (3); cell wall assembly (2)
